Organism: Mus musculus
Source: miEAA, GO Annotations indirect mature

microRNAs (2):
mmu-miR-301b-3p, mmu-miR-181a-5p

microRNA set: galactosylceramide catabolic process (GO:0006683)
